Organism: Homo sapiens
Source: Enrichr library Rummagene transcription factors
Set type: gene sets mined from supplementary tables of open-access papers
Resource: https://rummagene.com/

Genes (331):
GPATCH4, NCKAP1, ID3, NUCB1, CCRL2, COL7A1, CTDSPL, PPBP, EIF4E3, ITGB3, ACER3, JAK2, TNR, UBE2L6, MICB, DUSP3, HS3ST1, TAP1, SENP3, DDX51, PLSCR4, KLHDC7B, STAT1, CMTM5, IFI35,
UBTF, DCAF4L1, TUBB1, PARM1, CREB3L4, CROCC, GRHL1, GADD45B, LHFPL2, ARG2, MC1R, CAV2, VAMP5, TGIF1, COQ10A, GIGYF1, AIG1, SLC17A9, MITF, RNF216, N4BP3, ANKRD22, DTX3L, SDC3, NAB2,
DSC2, ANO2, ZNF395, PARP9, EGF, IFIT3, HIP1R, TJP2, SAMD9L, IL24, GBP5, RAB27B, PF4V1, GARRE1, SMTNL1, SCD, RAB4A, SUPV3L1, KREMEN1, LIPM, GGA2, PRRG4, TUBA1C, CLU, RHBDF2,
CASZ1, TMEM158, NAPSA, MGLL, TNFAIP6, ANKZF1, PLEKHG5, CD274, FBXO9, FANCE, LYSMD2, VAMP2, ZNF324, FLVCR2, GNG11, MXRA8, MMP1, SUCNR1, CREG1, TNFSF4, MYOF, POLB, LYPD5, LCP2, CA11,
PRKAR2B, PLOD2, NLRC5, CALD1, PTGS1, ARSB, RCN1, PSME2, TRIM21, DRAM1, TGM2, BLK, COL13A1, POLR3B, COBL, SOCS1, FGFBP3, RRS1, RIPK2, GYPC, PRDM1, FUT4, SEL1L3, GPD2, RASD1,
DDX60, DNALI1, SLC20A1, ATP6V0C, PIM1, BSN, DAPP1, FAM167A, LAP3, MED12L, POU2AF1, FCER2, CASP4, SURF6, CD19, DFFA, PGRMC1, HLA-DOA, STON2, P2RY14, PPM1J, NXPH4, IL15RA, GEMIN6, SUSD1,
ABLIM3, SNX20, ERLIN1, ANO6, CMKLR2, PARP14, C2, PRDX6, DRC8, SH3BGRL2, RHOBTB1, VCL, TSC22D1, RSU1, SLC6A4, SRC, AK4, CD9, RAB20, TNFRSF13B, SERPINE1, ENDOD1, SERPINF1, OXTR, MCTP1,
IL15, CDKN1A, SPARC, EPHA4, RDH11, SYNPO, OSBPL10, CIRBP, BMP3, PF4, ICAM1, WASF3, IMPDH2, XK, CTSA, AK4P3, ASPHD2, SH3RF1, CD79A, TRAFD1, CAPN11, NLRP1, MICA, GARIN5A, PARD3,
AFF1, BHLHE41, LPCAT2, CHAD, HDAC4, KLHDC8A, C1QTNF6, GADD45G, TTC9, ILDR1, SIN3B, LIMK1, XRN1, ETFA, GPX1, MYL9, CAMK2N1, BATF2, FBXO6, SESTD1, PLXNB3, NLE1, TNFSF10, ARHGAP18, GLS2,
LMNB1, VSIG10, COBLL1, PDCD1LG2, SPG7, PCGF5, GUK1, FCRLA, LYRM1, GAS6, DNM3, ASAP2, PCDH9, PSTPIP2, APOL6, LRRC14, WFS1, PDE3A, SYTL4, FADS1, MR1, RHAG, MAX, ITGB5, ATAT1,
MAP7D3, LDLR, PLEK, MAPRE1, IL27, CCDC146, CARM1, WSB2, LACTB, SDC2, MMP11, ILK, IFITM1, PSMB9, TPM4, CSNK1E, DMXL2, HTR3A, ZNF324B, COCH, WNT3, MYO1D, DCAF4L2, DAAM2, CXXC5,
PROC, PRR11, IRF1, LRP12, COL11A2, SAMD14, RAB6B, ESAM, NTAN1, ZNF3, CRY2, AGPAT3, TTC7B, DYNC1I1, TMEM51, EPSTI1, ZSCAN2, ARHGEF19, IFITM3, PTK2, SLC26A8, VEPH1, DOCK4, SDC4, PIK3C2B,
SECTM1, CEP250, P2RX7, PSMB8, KCNJ2, ITFG1, CEP164, EBF1, CASP5, MTHFD2, AKR1B1, CASP7, IDO1, PPARGC1B, XCR1, NUB1, ATF3, DDX55, SYN3, CALCOCO2, PC, NPC2, DCAF6, SNX22, TBX6,
ITGA2B, TPTEP2-CSNK1E, PEAR1, DCAF4, AOC3, GRB7

Gene set: PMC7902901-Table 12.xlsx-JUN-Unnamed 7 JUN
Study: PMC7902901
